Organism: Drosophila melanogaster
Source: FlyBase phenotype annotations (phenotypic class, or the anatomical structure affected)

Genes whose perturbation gives this phenotype (1):
- pita (pita): pita<08859> PMID:16369566; pita<02121> PMID:16369566; pita<k14408> PMID:16369566

Phenotype: mitotic G2 phase
